# TG(22:2(13Z,16Z)/22:2(13Z,16Z)/22:5(4Z,7Z,10Z,13Z,16Z))

Organism: Homo sapiens
Source: Harmonizome dataset HMDB Metabolites of Enzymes
Set type: metabolite
Association: protein-metabolite associations by manual literature curation
Measurement: association by literature curation

Genes (34):
- CETP (cholesteryl ester transfer protein)
- PNPLA3 (patatin like domain 3, 1-acylglycerol-3-phosphate O-acyltransferase)
- LIPC (lipase C, hepatic type)
- MOGAT3 (monoacylglycerol O-acyltransferase 3)
- DGAT2 (diacylglycerol O-acyltransferase 2)
- P4HB (prolyl 4-hydroxylase subunit beta)
- LIPF (lipase F, gastric type)
- MGLL (monoglyceride lipase)
- CPT1A (carnitine palmitoyltransferase 1A)
- LIPG (lipase G, endothelial type)
- PNLIP (pancreatic lipase)
- PLB1 (phospholipase B1)
- MTTP (microsomal triglyceride transfer protein)
- CEL (carboxyl ester lipase)
- CPT2 (carnitine palmitoyltransferase 2)
- LIPE (lipase E, hormone sensitive type)
- APOA1 (apolipoprotein A1)
- MOGAT2 (monoacylglycerol O-acyltransferase 2)
- APOA4 (apolipoprotein A4)
- PNLIPRP2 (pancreatic lipase related protein 2 (gene/pseudogene))
- LIPA (lipase A, lysosomal acid type)
- PNPLA4 (patatin like domain 4, phospholipase and triacylglycerol lipase)
- CD36 (CD36 molecule (CD36 blood group))
- APOA5 (apolipoprotein A5)
- MOGAT1 (monoacylglycerol O-acyltransferase 1)
- CES1 (carboxylesterase 1)
- DGAT1 (diacylglycerol O-acyltransferase 1)
- LPL (lipoprotein lipase)
- APOE (apolipoprotein E)
- SLC27A1 (solute carrier family 27 member 1)
- APOB (apolipoprotein B)
- PNLIPRP1 (pancreatic lipase related protein 1)
- APOC3 (apolipoprotein C3)
- CPT1B (carnitine palmitoyltransferase 1B)

Link: http://www.hmdb.ca/metabolites/HMDB54543
